Set: GOBP_MRNA_SPLICE_SITE_RECOGNITION
Species: Mus musculus
Database: MSigDB 2026.2.Mm, GO biological process
Description: mRNA splice site recognition
Exact source: GO:0006376

Members (221):
Gm25581, Gm24251, Gm22283, Gm22043, Gm22738, Gm26357, Gm26244, Gm25515, Gm24526, Gm25514, Gm24833, Gm26126, Gm23000, Gm23741, Gm25184, Gm24977, Gm23980, Rbmx, Gm26150, Gm23511, Gm22978, Gm25587, Gm24446, Gm25140, Gm24032,
Gm23727, Luc7l3, Gm26312, Gm24924, Gm24622, Gm25926, Gm22456, Gm25650, Snrpc, Gm23510, Gm23494, Gm25627, Gm25489, Gm23405, Khdc4, Gm23692, Gm23467, Gm26146, Ptbp2, Gm25796, Gm23100, Isy1, Gm23497, Gm24056, Gm23796,
Gm22031, Gm25513, Gm22145, Gm22866, Gm25338, Gm22126, Gm23294, Gm22042, Gm23240, Gm22979, Gm22317, Gm22658, Srsf12, Gm24929, Gm23464, Gm22177, Gm22082, Gm23099, Srsf10, Gm22945, Gm26249, Celf6, Gm22656, Celf5, Gm25721,
Gm22810, Gm22155, Gm24524, Gm24626, Gm23928, Ythdc1, Gm22809, Gm22248, Gm23050, Gm22507, Gm25005, Gm24291, Gm26121, Gm26263, Gm25411, Gm24046, Celf3, Gm22534, Gm25130, Gm26505, Gm25682, Gm26264, Gm23322, Gm25097, Gm23686,
Gm23336, Gm23109, Gm23054, Gm25542, Gm22220, Gm22868, Gm24671, Gm23230, Gm25785, Gm23737, Puf60, Luc7l2, Gm23376, Gm23738, Sfswap, Gm23031, Gm25589, Gm23664, Gm23021, Celf2, Gm22361, Rnu11, Srsf1, Gm22847, Gm23330,
Psip1, Gm25481, Gm23850, Gm24145, Gm24152, Gm24030, Gm23518, Gm26007, Gm25004, Gm26110, Gm22054, Gm26442, Gm25309, Gm22513, Gm25831, Gm22105, Gm25421, Gm25124, Gm24041, Gm25189, Gm26361, Gm25818, Gm23509, Celf1, Gm23303,
Gm23435, Gm23540, Gm23838, Gm25541, Gm25630, Gm24200, Gm24922, Gm24788, Gm22741, Gm22826, Gm25134, Gm25699, Gm26057, Gm23470, Gm23680, Prpf39, Gm23485, Gm24691, Celf4, Gm24274, Gm24409, Gm25308, Gm23249, Gm23879, Gm23441,
Mbnl1, Gm23447, Gm24940, Luc7l, Gm24621, Gm26046, Gm25260, Gm23238, Gm24624, Gm23039, Gm24036, Srsf6, Setx, Gm24192, Gm23239, Gm24136, Gm24725, Gm25201, Gm23226, Gm23101, Gm23735, Nol3, Gm24831, Gm25728, Gm23895,
Gm23972, Gm22713, Gm23040, Gm26044, Gm22350, Gm23845, Gm24547, Gm24405, Gm22739, Slu7, Gm23458, Gm25704, Gm24004, Gm24890, Gm24038, Gm26473, Gm25280, Gm25115, Gm25730, Gm22472, Gm25938
